Organism: Gallus gallus
Source: Gene Ontology annotations
Aspect: molecular function
Evidence codes: IBA biological aspect of ancestor; IDA direct assay; IEA electronic annotation

Genes annotated directly (1):
- RPE65 (RPE65, retinoid isomerohydrolase): enables, IDA PMID:19892706; IDA PMID:25112876; IBA; IEA

GO term: all-trans-retinyl-ester hydrolase, 11-cis retinol forming activity
Catalysis of the reaction: H2O + all-trans-retinyl ester = 11-cis-retinol + fatty acid.
Identifier: GO:0052885
Parent terms: is a carboxylic ester hydrolase activity
